Gene set: Kidney-L2-Medullary Fibroblast
Species: Homo sapiens
Database: Enrichr library Azimuth 2023
Set type: marker genes of a cell type
Resource: https://azimuth.hubmapconsortium.org/

Genes (9):
- ATRNL1 (attractin like 1)
- CLMP (CXADR like cell adhesion molecule)
- HPSE2 (heparanase 2 (inactive))
- LAMA2 (laminin subunit alpha 2)
- LPAR1 (lysophosphatidic acid receptor 1)
- LSAMP (limbic system associated membrane protein)
- MEIS1 (Meis homeobox 1)
- NID1 (nidogen 1)
- PID1 (phosphotyrosine interaction domain containing 1)
